# Leukomalacia, Periventricular

Organism: Homo sapiens
Source: DisGeNET, all sources
Class: Disease or Syndrome

Score 0.1 to 0.3 (28):
- TNF (tumor necrosis factor)
- MBP (myelin basic protein)
- CLCN4 (Cl-/H+ antiporter 4)
- ERCC2 (ERCC excision repair 2, TFIIH core complex helicase subunit)
- ERCC3 (ERCC excision repair 3, TFIIH core complex helicase subunit)
- GTF2E2 (general transcription factor IIE subunit 2)
- RBPJ (recombination signal binding protein for immunoglobulin kappa J region)
- NOTCH1 (notch receptor 1)
- PC (pyruvate carboxylase)
- PMM2 (phosphomannomutase 2)
- SON (SON DNA and RNA binding protein)
- TPI1 (triosephosphate isomerase 1)
- RNF113A (ring finger protein 113A)
- ARID1A (AT-rich interaction domain 1A)
- PLA2G6 (phospholipase A2 group VI)
- DDHD2 (DDHD domain containing 2)
- RPS6KC1 (ribosomal protein S6 kinase C1)
- TMCO1 (transmembrane and coiled-coil domains 1)
- DLL4 (delta like canonical Notch ligand 4)
- MCOLN1 (mucolipin TRP cation channel 1)
- AARS2 (alanyl-tRNA synthetase 2, mitochondrial)
- ARHGAP31 (Rho GTPase activating protein 31)
- DOCK6 (dedicator of cytokinesis 6)
- TBCK (TBC1 domain containing kinase)
- MPLKIP (M-phase specific PLK1 interacting protein)
- ARID2 (AT-rich interaction domain 2)
- EOGT (EGF domain specific O-linked N-acetylglucosamine transferase)
- GTF2H5 (general transcription factor IIH subunit 5)

Score below 0.1, mostly text-mined (34):
- IL6 (interleukin 6)
- SERPINH1 (serpin family H member 1)
- MS4A1 (membrane spanning 4-domains A1)
- COL4A1 (collagen type IV alpha 1 chain)
- CRP (C-reactive protein)
- ACE (angiotensin I converting enzyme)
- ECHS1 (enoyl-CoA hydratase, short chain 1)
- EPO (erythropoietin)
- HOXD13 (homeobox D13)
- IFIT3 (interferon induced protein with tetratricopeptide repeats 3)
- IL2 (interleukin 2)
- CXCL8 (C-X-C motif chemokine ligand 8)
- IL10 (interleukin 10)
- IL18 (interleukin 18)
- MYT1 (myelin transcription factor 1)
- PEX1 (peroxisomal biogenesis factor 1)
- SFTPD (surfactant protein D)
- SLC1A2 (solute carrier family 1 member 2)
- SOD2 (superoxide dismutase 2)
- SOD3 (superoxide dismutase 3)
- SOX2 (SRY-box transcription factor 2)
- TFPI (tissue factor pathway inhibitor)
- TLR2 (toll like receptor 2)
- TNFRSF1A (TNF receptor superfamily member 1A)
- VEGFA (vascular endothelial growth factor A)
- ARHGEF5 (Rho guanine nucleotide exchange factor 5)
- ANC (Anal canal carcinoma)
- SQSTM1 (sequestosome 1)
- NES (nestin)
- STIP1 (stress induced phosphoprotein 1)
- NOP53 (NOP53 ribosome biogenesis factor)
- KRT20 (keratin 20)
- ZNF260 (zinc finger protein 260)
- H3P7 (H3 histone pseudogene 7)

UMLS: C0023529
